microRNA set: cellular response to prostaglandin E stimulus (GO:0071380)
Species: Rattus norvegicus
Database: miEAA, GO Annotations indirect mature

microRNAs (1):
rno-miR-27a-5p
